# Insulin resistance

Organism: Mus musculus
Source: miEAA, KEGG mature

microRNAs (252):
mmu-miR-297a-5p, mmu-miR-709, mmu-miR-1941-3p, mmu-miR-291b-3p, mmu-miR-466f-5p, mmu-miR-350-3p, mmu-miR-741-3p, mmu-miR-9-5p, mmu-miR-467h, mmu-miR-374b-5p, mmu-miR-142a-3p, mmu-miR-10a-5p, mmu-miR-146a-5p, mmu-miR-495-3p, mmu-miR-3089-5p, mmu-miR-18a-5p, mmu-miR-666-3p, mmu-miR-148a-3p, mmu-miR-410-5p, mmu-miR-362-5p, mmu-miR-155-5p, mmu-miR-466n-3p, mmu-miR-134-5p, mmu-miR-511-3p, mmu-miR-466m-5p,
mmu-miR-466b-5p, mmu-miR-370-3p, mmu-miR-327, mmu-miR-203-3p, mmu-miR-29c-3p, mmu-miR-717, mmu-miR-669m-5p, mmu-miR-181b-5p, mmu-miR-669m-3p, mmu-miR-466j, mmu-miR-363-5p, mmu-miR-146b-5p, mmu-miR-344f-3p, mmu-miR-466a-5p, mmu-miR-15b-5p, mmu-miR-106a-5p, mmu-let-7b-5p, mmu-miR-29b-3p, mmu-miR-3097-3p, mmu-let-7i-5p, mmu-miR-339-5p, mmu-miR-10b-5p, mmu-miR-1905, mmu-miR-1968-5p, mmu-miR-324-3p,
mmu-miR-873a-5p, mmu-miR-30e-5p, mmu-miR-466k, mmu-miR-3082-5p, mmu-miR-344e-3p, mmu-miR-1251-5p, mmu-miR-182-5p, mmu-miR-144-3p, mmu-miR-466o-5p, mmu-miR-26b-5p, mmu-miR-143-3p, mmu-miR-1264-3p, mmu-miR-466i-3p, mmu-miR-1907, mmu-miR-181c-3p, mmu-miR-466b-3p, mmu-miR-322-5p, mmu-miR-195a-5p, mmu-miR-342-5p, mmu-miR-211-5p, mmu-miR-1955-3p, mmu-miR-467g, mmu-miR-1894-5p, mmu-miR-1192, mmu-miR-301a-3p,
mmu-miR-3074-2-3p, mmu-miR-3095-5p, mmu-miR-3057-3p, mmu-miR-335-5p, mmu-miR-351-5p, mmu-miR-466c-3p, mmu-miR-126a-5p, mmu-miR-466d-5p, mmu-miR-101a-3p, mmu-miR-384-5p, mmu-miR-5125, mmu-miR-145a-5p, mmu-miR-483-5p, mmu-miR-1187, mmu-miR-381-3p, mmu-miR-3065-5p, mmu-miR-297b-3p, mmu-miR-16-5p, mmu-miR-669b-5p, mmu-miR-574-5p, mmu-miR-152-3p, mmu-miR-804, mmu-miR-497a-5p, mmu-miR-466p-3p, mmu-miR-205-5p,
mmu-miR-466f-3p, mmu-miR-1199-5p, mmu-miR-136-5p, mmu-miR-3473a, mmu-miR-329-3p, mmu-miR-1198-5p, mmu-miR-466e-5p, mmu-miR-365-3p, mmu-miR-467f, mmu-miR-125b-5p, mmu-miR-204-5p, mmu-miR-541-5p, mmu-miR-96-3p, mmu-miR-664-3p, mmu-miR-376b-3p, mmu-miR-335-3p, mmu-miR-19b-3p, mmu-miR-665-3p, mmu-miR-7a-5p, mmu-miR-139-5p, mmu-miR-486a-5p, mmu-miR-466g, mmu-miR-103-3p, mmu-miR-3964, mmu-miR-3085-3p,
mmu-miR-126a-3p, mmu-miR-151-5p, mmu-miR-3098-3p, mmu-miR-208a-5p, mmu-miR-98-5p, mmu-miR-7a-1-3p, mmu-miR-99b-5p, mmu-miR-188-5p, mmu-miR-125a-5p, mmu-miR-344-3p, mmu-miR-501-5p, mmu-miR-342-3p, mmu-miR-466q, mmu-miR-878-5p, mmu-miR-199a-3p, mmu-miR-369-3p, mmu-miR-30a-5p, mmu-miR-124-3p, mmu-miR-30b-5p, mmu-miR-696, mmu-miR-129-5p, mmu-miR-876-5p, mmu-miR-706, mmu-miR-20a-5p, mmu-miR-7b-5p,
mmu-miR-217-5p, mmu-miR-149-5p, mmu-miR-214-3p, mmu-miR-669c-3p, mmu-miR-1190, mmu-miR-1904, mmu-miR-19a-3p, mmu-miR-882, mmu-miR-301b-3p, mmu-miR-669d-5p, mmu-miR-27a-5p, mmu-miR-30d-5p, mmu-miR-92a-2-5p, mmu-miR-26a-5p, mmu-miR-692, mmu-miR-3473c, mmu-miR-568, mmu-miR-467b-5p, mmu-miR-20b-5p, mmu-miR-15a-5p, mmu-miR-181a-5p, mmu-miR-451a, mmu-miR-758-3p, mmu-miR-431-5p, mmu-miR-150-5p,
mmu-miR-17-5p, mmu-miR-875-5p, mmu-miR-499-5p, mmu-miR-466m-3p, mmu-miR-687, mmu-miR-466o-3p, mmu-miR-29a-3p, mmu-miR-3064-3p, mmu-miR-129-1-3p, mmu-miR-201-5p, mmu-miR-503-5p, mmu-miR-5110, mmu-miR-207, mmu-miR-712-5p, mmu-miR-5101, mmu-miR-694, mmu-miR-29b-1-5p, mmu-miR-450b-5p, mmu-miR-344d-3p, mmu-miR-30c-5p, mmu-miR-24-2-5p, mmu-miR-362-3p, mmu-miR-466e-3p, mmu-miR-7a-2-3p, mmu-miR-592-5p,
mmu-miR-1936, mmu-miR-22-3p, mmu-miR-216a-5p, mmu-miR-380-3p, mmu-miR-296-3p, mmu-miR-539-3p, mmu-miR-1195, mmu-miR-494-3p, mmu-miR-466h-5p, mmu-miR-544-3p, mmu-miR-466l-5p, mmu-miR-377-3p, mmu-miR-27a-3p, mmu-miR-466l-3p, mmu-miR-3572-3p, mmu-miR-883a-5p, mmu-miR-467e-5p, mmu-miR-106b-5p, mmu-miR-874-3p, mmu-miR-23a-5p, mmu-miR-669e-5p, mmu-miR-466i-5p, mmu-miR-883b-3p, mmu-miR-185-5p, mmu-miR-883a-3p,
mmu-miR-669n, mmu-miR-425-5p, mmu-miR-298-5p, mmu-miR-101b-3p, mmu-miR-1912-3p, mmu-miR-223-3p, mmu-miR-24-3p, mmu-miR-10a-3p, mmu-miR-34b-5p, mmu-miR-1b-5p, mmu-miR-3087-3p, mmu-miR-21a-5p, mmu-miR-188-3p, mmu-miR-129-2-3p, mmu-miR-697, mmu-miR-93-5p, mmu-miR-511-5p, mmu-miR-466a-3p, mmu-miR-410-3p, mmu-miR-122-5p, mmu-miR-3064-5p, mmu-miR-7001-3p, mmu-miR-466d-3p, mmu-miR-466c-5p, mmu-miR-466p-5p,
mmu-miR-669f-3p, mmu-miR-340-5p
